Organism: Mus musculus
Source: Gene Ontology annotations
Aspect: biological process
Evidence codes: IBA biological aspect of ancestor; IDA direct assay; IEA electronic annotation; IGI genetic interaction; IMP mutant phenotype; ISO sequence orthology; ISS sequence or structural similarity

Genes annotated directly (21):
- Iqgap3 (IQ motif containing GTPase activating protein 3): acts upstream of or within, IMP PMID:18604197
- Cln8 (CLN8 transmembrane ER and ERGIC protein): acts upstream of or within, IMP (occurs in retina) PMID:15565184
- Xk (X-linked Kx blood group antigen, Kell and VPS13A binding protein): acts upstream of or within, IGI with Kel (occurs in erythrocyte) PMID:23122227
- Wdtc1 (WD and tetratricopeptide repeats 1): acts upstream of or within, IMP PMID:17767906
- Arhgap5 (Rho GTPase activating protein 5): acts upstream of or within, IMP PMID:12015964 | involved in, IBA
- Lars1 (leucyl-tRNA synthetase 1): involved in, ISO
- Il7r (interleukin 7 receptor): acts upstream of or within, IDA PMID:15909309; IGI with Vpreb1a (occurs in spleen) PMID:15909309; IGI with Vpreb1a (occurs in femur) PMID:15909309; IGI with Vpreb1b (occurs in spleen) PMID:15909309; 1 more
- Atp2b2 (ATPase, Ca++ transporting, plasma membrane 2): acts upstream of or within, IMP (occurs in organ of Corti) PMID:11875276
- Vpreb1a: acts upstream of or within, IDA (occurs in femur) PMID:15909309; IGI with Il7r (occurs in B cell; occurs in spleen) PMID:15909309; IGI with Il7r (occurs in B cell; occurs in femur) PMID:15909309; IGI with Vpreb1b (occurs in B cell; occurs in spleen) PMID:15909309; 1 more
- Col6a1 (collagen, type VI, alpha 1): acts upstream of or within, IMP PMID:19114551; IMP PMID:31837950
- Lamtor5 (late endosomal/lysosomal adaptor, MAPK and MTOR activator 5): involved in, ISS; ISO
- Rap1gap2 (RAP1 GTPase activating protein 2): involved in, IEA
- Rptor (regulatory associated protein of MTOR, complex 1): involved in, ISO
- Creb1 (cAMP responsive element binding protein 1): acts upstream of or within, IGI with Arhgap5 PMID:12015964
- Mir205 (microRNA 205): acts upstream of or within, IDA PMID:20103531
- Arhgap35 (Rho GTPase activating protein 35): involved in, IBA
- Kel (Kell metallo-endopeptidase): acts upstream of or within, IGI with Xk (occurs in erythrocyte) PMID:23122227
- Clmp (CXADR-like membrane protein): acts upstream of or within, IMP PMID:26956488
- Lamtor4 (late endosomal/lysosomal adaptor, MAPK and MTOR activator 4): involved in, ISS; ISO
- Vpreb1b: acts upstream of or within, IGI with Il7r (occurs in B cell; occurs in spleen) PMID:15909309; IGI with Il7r (occurs in B cell; occurs in femur) PMID:15909309; IGI with Vpreb1a (occurs in B cell; occurs in spleen) PMID:15909309; IGI with Vpreb1a (occurs in B cell; occurs in femur) PMID:15909309
- E2f4 (E2F transcription factor 4): acts upstream of or within, IMP PMID:10983976

Genes annotated directly: involved in, IEA; ISO (4):
Msn Mtor Mtpn Nherf1

Further genes annotated to more specific terms (190):
Omg, Tnr, Aqp4, Golga4, Bmpr2, Rufy3, Cyfip1, Tsc2, Myo5b, Apoe, Lrrc8e, Tsc1, Clasp2, Abl1, Map2, Sema4f, Tnfrsf12a, Akt3, Slc12a1, Sema3f, Slc12a6, Sin3a, Cdkl3, Rtn4r, Wnk3,
Fgf13, Akt1s1, Plxna4, Cav3, Kcnn4, Cdk4, Smarca4, Plxna3, Dcx, Gsk3b, Slit1, Actr3, Gdi1, Fshr, Rab21, Slc26a5, Epha7, Lrrc8a, Sema4d, Dip2b, Trp73, Wnt3a, Clns1a, Zfyve27, Anapc2,
Opcml, Cdh4, Hsp90ab1, Limk1, Src, Ifrd1, Rtn4, Ulk2, Add1, Trpv2, Sema3g, Mag, Dnm2, Sct, Gnb3, Islr2, Bdnf, Rgma, Edn1, Ep300, Slit2, Nrp1, Ndel1, Rnd2, Hsp90aa1,
Shtn1, Prkd1, Ogt, Npm1, Wnt3, Ptprs, Cdkl5, Ucn, Eif2b2, Arhgap32, Ahr, Ano6, Macf1, Olfm1, Arhgap4, Sema6d, Sema5a, Crabp2, Aqp1, Plek, Megf8, Ilk, Pou4f2, Sctr, Aqp11,
Pten, Map1b, Cttn, Ccdc51, D130043K22Rik, Wnt5a, Pum2, Ctnnd2, Map3k7, Cdh1, Pak1, Rnf6, Lrp1, L1cam, Draxin, Ngf, Hdac6, Cit, Lpar3, Kdm6a, Ntrk3, Anxa7, Rb1cc1, Islr, Mt3,
Gprc5b, Wdr36, Sema6c, Slc12a2, Jup, Prr16, Efna5, Barhl2, Ulk1, Cfl1, Fstl4, Fn1, Nkx6-1, Vim, Twf2, Sema3a, Oxsr1, Mgll, Sema7a, Adcy10, Cxcl12, Akt1, Mitf, Map3k13, Ist1,
Rapgef3, Abcb8, Ryk, Rhoa, Ccr5, Disc1, Shank3, Ret, Deptor, Dbn1, Adnp, Spart, Eif4g2, Ntn1, Slc6a12, Trim46, Pafah1b1, Atp7a, Ttl, Cdk5, C1qtnf9, Mapt, Aqp2, Aqp12, Mfn2,
P2rx7, Stk39, Bcl11a, Kcnma1, Plcg1, Cln3, Smurf1, Wnk1, Vegfa, Srf, Dscam, Fxn, Slc12a7, Trpc5, Cdh2

GO term: regulation of cell size
Any process that modulates the size of a cell.
Identifier: GO:0008361
Synonyms: cell size control
Parent terms: is a regulation of cellular component size
Child terms with annotated genes: cell volume homeostasis (34); negative regulation of cell size (13); positive regulation of cell size (23); regulation of cell diameter (1); regulation of extent of cell growth (122)
